XXX progeny WBPhenotype:0001583
Caenorhabditis elegans, WormEnrichr library Phenotypes WormBase 2018

Set type: genes associated with a phenotype

Genes (10):
- him-2
- unc-86 (Transcription factor unc-86)
- dpy-21 (Lysine-specific demethylase 9)
- him-5 (High Incidence of Males (increased X chromosome loss))
- him-6 (RecQ-like DNA helicase blm-1)
- xpf-1 (DNA repair endonuclease XPF)
- him-7
- him-8 (C2H2-type domain-containing protein)
- him-3 (HORMA domain-containing protein)
- him-1 (Structural maintenance of chromosomes protein 1)
